adult antennal lobe astrocyte-like glial cell
Drosophila melanogaster, FlyBase phenotype annotations (phenotypic class, or the anatomical structure affected)

Adult astrocyte-like glial cell that projects into the antennal lobe (Kremer et al., 2017). Each cell can invade multiple glomeruli and there is no difference in glial extension density between different glomeruli (Kremer et al., 2017).

Identifier: FBbt:00049505
Synonyms: adult antennal lobe ALG; adult antennal lobe reticular glial cell
Parent terms: is a adult central brain astrocyte-like glial cell

Genes whose perturbation gives this phenotype (1):
- Tre1 (Trapped in endoderm 1): Tre1<attP> PMID:38096817; Tre1<sctt> PMID:38096817
